Organism: Rattus norvegicus
Source: Rat Genome Database disease ontology annotations
Evidence codes: ISO sequence orthology

Genes annotated directly (1):
- Col2a1 (collagen type II alpha 1 chain): ISO from OMIM; ISO from CTD PMID:11297324; ISO from ClinVar PMID:12429249

Disease: Kniest dysplasia
An osteochondrodysplasia that has material basis in a mutation in the COL2A1 gene which results in dwarfism with a short trunk and limbs as well as vision and hearing problems. The disease has symptom large joints, has symptom wide set eyes, has symptom round flat face.
Identifier: DOID:0080045
Synonyms: Kniest Chondrodystrophy; Kniest Syndrome; Swiss Cheese Cartilage Dysplasia
Parent terms: is a autosomal dominant disease; is a osteochondrodysplasia; is a cleft palate; is a collagen disease; is a Hyaline Membrane Disease; is a Dwarfism
